Organism: Danio rerio
Source: Gene Ontology annotations
Aspect: cellular component
Evidence codes: IBA biological aspect of ancestor; IEA electronic annotation; ISS sequence or structural similarity

Genes annotated directly (4):
- trappc10 (trafficking protein particle complex subunit 10): part of, IEA
- trappc2l (trafficking protein particle complex subunit 2L): part of, IBA
- trappc2 (trafficking protein particle complex subunit 2): part of, IBA
- trappc14 (trafficking protein particle complex subunit 14): part of, ISS; IBA

GO term: TRAPPII protein complex
A complex that mediates intra-Golgi traffic, Golgi exit, endosome-to-Golgi traffic, and the trafficking of autophagy proteins from Golgi to the phagophore assembly site. Binds to a component of the COPI coat. In yeast it includes the following subunits: Bet3 (as homodimer), Bet5, Tca17, Trs20, Trs23, Trs31, Trs33, Trs65, Trs120, Trs130. The whole complex is thought to dimerize with itself.
Identifier: GO:1990071
Parent terms: is a TRAPP complex; part of endosome; part of Golgi apparatus
